# ZFPM1 (zinc finger protein, FOG family member 1)

Organism: Homo sapiens
Source: ChEA3, Enrichr query co-occurrence library
Content: the 300 genes that most often appear with the factor in gene lists submitted for enrichment analysis

Co-occurring genes (299):
HHAT PXDN EGR1 NCOA3 HOOK2 ANK1 BHLHE40 CELSR1 JUNB GSE1 PTP4A3 NCOR2 PLPPR3 PLEC LRIG1 ITM2C FOS HOOK1 BTG2 TINAGL1 MRTFA COL18A1 DUSP6 GDF15 ZMIZ1
TRAF3 CDKN1A ZFHX3 IRS2 DDIT4 INF2 DUSP12 PLXND1 DNPEP ID3 ID2 CBFA2T3 JUN RXRA TNRC18 NOTCH1 PMEPA1 NFATC1 NFIX AHNAK AURKB PRNP DLEC1 SMAD3 RUNX1
BAIAP2 IGFBP4 JUND CCND1 SLC7A5 LMNA SGK1 RNASE12 PIEZO1 PKN1 PDPK1 GADD45G LFNG CEBPA CXXC5 GADD45B COL5A1 CKB SMAD6 MLF2 SMIM29 PRKCSH MYH9 FOSL2 FASN
CTDSP2 C1D AGRN ETS1 NFIC DDR2 TTYH3 SMAD7 KLF4 DHRS3 CASZ1 CACNA1A UNC5B GATD3 CEBPB SH3PXD2A BCL3 SOCS3 NAV2 EFNA2 NR4A1 HSPB1 RARA FSCN1 IER5
EPHX1 ST3GAL1 ZFP36L1 AGAP1 FOXO3 SLC22A23 TGFB1 CCND2 TNS1 FLNB DAB2IP PITPNM2 CITED2 BCL6 MAML3 LAMA5 FANCA COL4A2 CRIP2 GPC1 HSPG2 RASA3 RAP1GAP GSN THBS1
ID1 CMIP HECA IER5L NDRG1 LRP5 CBX4 TCF7L2 VEGFA BCL11B MYC LONP1 SIK1 PIK3R1 CHD6 FBRSL1 RAP1GAP2 HPCAL1 FAM53B RTN4RL1 ATF3 SULF2 SEMA7A PRKCA DUSP5
SSBP3 PIGU DDOST NR4A2 EFHD2 PRDM16 PTPRF CITED4 ZFP36L2 KLF2 CA2 IGF1R EPAS1 FGFR1 BAHCC1 KLF6 DUSP4 TPM1 EPHA2 KLF13 TIMP2 SRC ZBTB16 SERPINB8 ADAP1
EGR2 SLC2A1 NIBAN2 LGALS1 FOXO1 IRF2BP2 TESC MKNK2 SPNS2 FGFR3 MGLL LTBP4 SCARB1 TSPAN9 FOXP4 GADD45A SREBF1 IRF2BPL MAD1L1 SSBP4 TNK2 NECTIN1 IQGAP2 ECE1 LMO2
AHDC1 ST3GAL5 COL4A1 IQSEC1 ZMYND8 ACTB FADS1 FOXP1 CD9 E2F2 KDM6B ACTN1 NFIA CADM1 PHLDA1 ABR LPAR1 BCAR1 PIM3 PLPP3 MT2A RHOB SOX4 HDAC4 IGFBP5
SPSB1 GC METRNL ARID5B CCND3 ADGRG1 EFNB2 CACNA1H GFOD1 ATP1B1 PDGFB CUX1 INPP5A LGALS3BP SYNPO CHD7 APOE TRIO ITGB5 DGKZ ZFP36 ANKRD11 PFKFB3 NAPSA MYO10
HIPK2 CHST11 CD82 IFITM3 FN1 TENT5C CCN1 BCR PGAP3 RREB1 PLXNA1 FOSB IER2 EGFR SPATA13 PDGFA BCL9L KLF10 NHERF1 STARD10 RGS2 AGAP3 TFRC MELTF CEBPD
KLF9 KALRN MMP15 TNS3 BBC3 ERRFI1 COL1A1 HS6ST1 ASS1 MXD4 SOX9 TRIB1 PRR5 CAMK2N1 VGLL4 MICAL2 PITRM1 GNPDA1 SLC12A7 JUP FKBP5 PPP1R16B NEDD4L CPT1A
